Organism: Xenopus tropicalis
Source: Alliance of Genome Resources disease annotations
Evidence codes: IEA electronic annotation

Associated genes (1):
- arhgdia (Rho GDP dissociation inhibitor (GDI) alpha): implicated via orthology, IEA based on ARHGDIA (Hsa)

Disease: nephrotic syndrome type 8
A familial nephrotic syndrome characterized by neonatal or early childhood onset steroid resistant renal disease that has material basis in homozygous or compound heterozygous mutation in the ARHGDIA gene on chromosome 17q25.
Identifier: DOID:0080389
Synonyms: ARHGDIA-RELATED CONDITION; NPHS8
Parent terms: is a autosomal recessive disease; is a familial nephrotic syndrome
